PPARD (peroxisome proliferator activated receptor delta)
Homo sapiens, ChEA3, GTEx co-expression library

Content: the 300 genes whose expression follows the factor's most closely across GTEx samples

Co-expressed genes (300):
DUOXA1, SDCBP2, CLIC3, CA13, ABTB3, MAL2, EPS8L2, ABHD17C, F11R, ZSWIM4, SEMA4B, RECQL5, DIO2, RASAL1, ZBED2, CDS1, SACK1H, ATP13A4, EPS8L1, HIRA, EPHA2, PRKX, CDCP1, RBBP8NL, FRMD4B,
NIBAN2, ARHGEF5, MYO5B, PRDM1, SPINT1-AS1, GIPC1, SCARNA17, TMEM41B, OSBPL3, SCNN1A, S100A14, DUOX2, DUOX1, S100A16, ARAP2, RNF223, TTC22, BMP7, YOD1, PAX8, SPNS2, GSTP1, RIPK4, ALS2CL, RAB25,
CRYBG2, SEMA3F, TG, C6orf132, IL36R, TMEM40, CNFN, CCDC120, IL1RN, SH2D3A, RNF222, ADGRF1, COL23A1, CRB3, CYSRT1, CELSR1, SPRING1, VEGFA, MIDN, SLC25A29, CDH1, EPHA1, FHDC1, MALL, ZNF185,
MAB21L4, PTK6, TRIM16, COMMD3, ZBTB7C, ITPKC, LCN12, MPZL2, PBX4, NUAK2, MUC15, ENDOU, IAH1, NKX2-1-AS1, TSHR, LINC02036, PRRG2, SMAD3, DUSP5, CRYGN, PLEKHM1, ESRP2, TICAM1, ASH2L, KLK10,
MROH1, SHB, PHLDA1, INPP5J, OR7E91P, DDR1, SPINT1, FOXE1, VPS37B, EVPLL, RHBDL2, CAPN1, SMAGP, LINC01571, VSIG10L, PROM2, PLD2, SLC26A4, KATNAL1, MARVELD2, KATNIP, MTCH1, SH3GL1, SULT2B1, GTPBP2,
AP1M2, GRHL3, IYD, CTNND1, ENTREP1, KPNA7, SLC5A8, TTC9, CDC5L, RMST, IVL, KDF1, RHOD, EMP1, GTF3C1, C1orf116, CRCT1, NKX2-1, C16orf89, ARL6IP5, LINC00958, C19orf33, SFN, PHLDA2, ZNRF1,
LIPG, GPN3, GRHL1, PADI1, SMIM5, SACK1A, SH3BGRL2, RAET1E, LAMB3, ORC3, PRSS27, RGS12, OCLN, ASCC1, ARHGAP8, STX8, PRSS22, LAD1, TRIB1, SOX15, NFE2L2, NCCRP1, PRDX1, TGM1, CHURC1,
MINK1, GJB6, NMU, ANXA6, GRK1, TMEM184A, EVPL, FZD10, ARHGEF35, ZBTB5, EPIST, DDX56, PPL, TMEM45B, KRT78, PIGP, MAL, ARL4D, RHPN1, CRBN, CEP63, FAM110C, PCED1A, IGSF3, ITGA2,
SCAMP4, METTL5, GNA15, RNF14, FUT3, TPRXL, LINC02178, SLC26A7, CRNN, TCERG1L, RHCG, LINC01508, DSC2, ZNF121, SPRR1A, SLC22A23, KBTBD3, PLEKHH1, RAET1L, TMEM79, PKP3, TPMT, GJB2, SERPINB13, ADGRG1,
PAX9, ATAD3B, KLHL14, FBXW10B, CSTA, MUC21, OSTM1, PHACTR4, TMPRSS11GP, PRKCI, ZNF174, PITX1, KRT13, CCDC112, TGM3, ZSCAN2, TBX6, ZDHHC13, PGAP3, SPRR3, TMPRSS11BNL, CSTB, EPOR, ITPR3, IER3,
RPP30, EZR, DSG3, RRP1, LYPD3, STX12, MIR3907, TMPRSS11F, A2ML1, STAP2, C1orf210, FTLP10, MARK2, SLC66A3, RGL3, ERO1A, TMPRSS11B, CEP120, AGPS, MNMIP1, CRABP2, GRPEL2, GLTP, SCRIB, TMPRSS11E,
BCL3, POT1, ZFAND2B, TRAF4, OTOP3, ETS2, IQANK1, STYK1, RAD51C, PCDH1, CEP57L1, GOLGA2P7, HAS3, CWH43, CTSB, MIGA2, SOWAHC, AQP3, TPO, SCEL, N4BP3, HES2, WWC1, CLDN4, SERPINB2
